HP_SUBCUTANEOUS_HEMORRHAGE
Homo sapiens, MSigDB 2026.2.Hs, Human Phenotype Ontology

Subcutaneous hemorrhage. This term refers to an abnormally increased susceptibility to bruising (purpura, petechiae, or ecchymoses). [https://orcid.org/0000-0002-0736-9199]

Exact source: HP:0001933

Members (258):
ABCC6, ACP5, ACTA2, ACTN1, ADA2, ADAMTS2, ADAMTSL2, AEBP1, AIP, AMOTL1, ANKRD26, ANO6, APOA1, ARL6IP6, ARMC5, ARVCF, ATP7A, ATP7B, ATRX, B3GALT6, BCOR, BGN, BLOC1S3, BLOC1S5, BRAF,
C1R, C1S, C2, C4A, CALR, CASP10, CBL, CBS, CD109, CD81, CDH23, CFH, CFHR1, CFHR3, CHST14, CLCN7, COG8, COL1A1, COL1A2, COL3A1, COL5A1, COL5A2, COMT, CREB3L1, CTLA4,
DCLRE1B, DNM1L, DPP9, DSE, DTNBP1, EFEMP1, EFEMP2, ELN, EMILIN1, ENPP1, EPHB2, ETHE1, ETV6, F10, F13A1, F13B, F2, F5, F7, F8, F9, FANCA, FANCC, FANCD2, FANCE,
FAS, FASLG, FBN1, FCGR2C, FERMT3, FGA, FGB, FGG, FIP1L1, FKBP14, FLNA, FOXE3, FUCA1, FYB1, GATA1, GATA2, GBA1, GFI1B, GGCX, GIMAP5, GNA11, GNA14, GNAS, GNE, GP1BA,
GP1BB, GP6, GP9, GSN, HBA1, HBA2, HCK, HEY2, HIRA, HLA-DPA1, HLA-DPB1, HOXA11, HPS1, HPS3, HPS4, HPS5, HPS6, IFNG, IPO8, IRF2BP2, ITGA2, ITGA2B, ITGB3, ITPR3, JAK2,
JMJD1C, KDM1A, KRAS, LCP2, LMAN1, LOX, LYN, LYST, LYZ, LZTR1, MAP2K1, MAPK1, MAT2A, MCFD2, MFAP5, MPL, MRAS, MTAP, MVK, MYD88, MYH11, MYH9, MYLK, NABP1, NAGA,
NBEAL2, NEU1, NFIX, NLRP3, NPM1, NR3C1, NRAS, NTRK1, NUMA1, OCLN, ORAI1, OSTM1, P2RY12, PAN2, PDE11A, PEPD, PLAU, PLCG1, PLEC, PLOD1, PLOD3, PML, PRDM5, PRF1, PRKACA,
PRKACG, PRKAR1A, PRKG1, PROC, PROS1, PRTN3, PTEN, PTPN11, PTPN22, PTPRJ, PYCR1, RAB27A, RAF1, RARA, RASA2, RASGRP2, RIN2, RIT1, RNU5B-1, RRAS, RRAS2, RREB1, RUNX1, SAMD9, SBDS,
SCARB2, SEC24C, SERPINE1, SERPINF2, SH2B3, SIK3, SLC2A10, SLC35A1, SLC37A4, SLC39A13, SLC51A, SLFN14, SMAD2, SMAD3, SMAD4, SNX10, SOS1, SOS2, SPRED2, STAT3, STAT5B, STIM1, STX11, STXBP2, TBL1XR1,
TBX1, TBXA2R, TCIRG1, TERC, TERT, TET2, TFR2, TGFB2, TGFB3, TGFBR1, TGFBR2, THBS2, THSD4, TNFRSF1A, TNFSF11, TNXB, TOP2B, TP53, TPM4, TREX1, TRPM7, TUBA8, TUBB1, UFD1, UNC13D,
USP18, USP48, USP8, VKORC1, VWF, WAS, ZBTB16, ZNF469
